# Lethal Congenital Contractural Syndrome

Organism: Homo sapiens
Source: Harmonizome dataset DisGeNET Gene-Disease Associations
Set type: disease
Association: gene-disease associations curated from genetic association studies
Measurement: genetic association by data aggregation from genome-wide association and other genetic association studies

Genes (12):
- ADCY6 (adenylate cyclase 6)
- ADGRG6 (adhesion G protein-coupled receptor G6)
- CNTNAP1 (contactin associated protein 1)
- DNM2 (dynamin 2)
- ERBB3 (erb-b2 receptor tyrosine kinase 3)
- GLDN (gliomedin)
- GLE1 (GLE1 RNA export mediator)
- MYBPC1 (myosin binding protein C1)
- NEK9 (NIMA related kinase 9)
- PIP5K1C (phosphatidylinositol-4-phosphate 5-kinase type 1 gamma)
- ZBTB42 (zinc finger and BTB domain containing 42)
- ZC2HC1C (zinc finger C2HC-type containing 1C)

Link: https://www.disgenet.org/browser/0/1/0/C1854664
